GO term: small-subunit processome
Species: Sus scrofa
Database: Gene Ontology annotations
Description: A large ribonucleoprotein complex that is an early preribosomal complex. In S. cerevisiae, it has a size of 80S and consists of the 35S pre-rRNA, early-associating ribosomal proteins most of which are part of the small ribosomal subunit, the U3 snoRNA and associated proteins.
Identifier: GO:0032040
Synonyms: small subunit processome; SSU processome
Parent terms: is a preribosome; is a nuclear protein-containing complex; part of nucleolus
Aspect: cellular component
Evidence codes: IBA biological aspect of ancestor; IEA electronic annotation; ISS sequence or structural similarity

Genes annotated directly (4):
- RPS13 (ribosomal protein S13): part of, IBA; IEA; ISS
- RPS14 (ribosomal protein S14): part of, IEA; ISS
- RPS28 (ribosomal protein S28): part of, ISS; IEA
- RPS9 (ribosomal protein S9): part of, IEA; ISS

Genes annotated directly: part of, IEA (20):
- DHX37 (DEAH-box helicase 37)
- DNTTIP2 (deoxynucleotidyltransferase terminal interacting protein 2)
- FSAF1 (40S small subunit processome assembly factor 1)
- NOL7 (nucleolar protein 7)
- NOP58 (NOP58 ribonucleoprotein)
- PNO1 (partner of NOB1 homolog)
- PRKDC (protein kinase, DNA-activated, catalytic subunit)
- RPS11 (ribosomal protein S11)
- RPS15A (ribosomal protein S15a)
- RPS19BP1 (ribosomal protein S19 binding protein 1)
- RPS27A (ribosomal protein S27a)
- RPS3A (ribosomal protein S3A)
- RPS4X (ribosomal protein S4 X-linked)
- RPS8 (ribosomal protein S8)
- RRP7A (ribosomal RNA processing 7 homolog A)
- TBL3 (transducin beta like 3)
- UTP15 (UTP15 small subunit processome component)
- WDR43 (WD repeat domain 43)
- WDR75 (WD repeat domain 75)
- XRCC5 (X-ray repair cross complementing 5)

Genes annotated directly: part of, IBA (12):
A0A287AJR4, NOL10, F1SUY3, FBLL1, RPS7, NOC4L, DCAF13, PDCD11, A0A287ARH8, NGDN, UTP25, A0A8D1HCE4

Genes annotated directly: part of, IEA; IBA (7):
- UTP23 (UTP23 small subunit processome component)
- NOP56 (NOP56 ribonucleoprotein)
- WDR36 (WD repeat domain 36)
- FCF1 (FCF1 rRNA-processing protein)
- NOP14 (NOP14 nucleolar protein)
- UTP11 (UTP11 small subunit processome component)
- UTP14A (UTP14A small subunit processome component)

Genes annotated directly: part of, IBA; IEA (20):
PWP2 NAT10 IMP4 UTP3 EMG1 AATF UTP18 UTP20 HEATR1 NOL6 UTP6 WDR46 RRP9 FBL UTP4 WDR3 MPHOSPH10 BMS1 IMP3 KRR1

Genes annotated directly: part of, ISS (5):
- RPS19 (ribosomal protein S19)
- RPS23 (ribosomal protein S23)
- RPS12 (ribosomal protein S12)
- RPS16 (ribosomal protein S16)
- RPS17 (ribosomal protein S17)
